GeneRIF Biological Term Annotations
Organism: Homo sapiens
Source: Harmonizome
Statements describing functions of genes distilled from biomedical publications

EGFR, ERBB3, P2RY2 (egfrerbb3)
ADAM12, HBEGF (tissuelike)
C5, CD14, LY96, TLR4 (meconiuminduced)
DNAJC5, SNCA (cspalpha)
DNM2, FNBP1, WAS, WBP4, WIPF1 (forminbinding)
APOE, BDNF, CYP46A1, DISC1, GAD1 (parahippocampal)
HIF1A, KIT, KITLG (factorckit)
PDP1, TNFRSF1A, TNFRSF1B (glucoseintolerant)
POLH, REV1 (poletarev1)
CYP2C19, CYP2C8 (cyp2c82)
CTC1, NEWENTRY, STN1, POT1, RPA1, TEN1 (ctc1stn1ten1)
APCS, CRP, GPAA1 (phosphoethanolamine)
EGFR, SRC, STAT3 (egfrconnected)
CSNK2A1, CTNNA1, CTNNB1, MAPK1 (egfrerkck2mediated)
BMI1, CTNNBIP1, LIFR, STK11, YAP1 (hippoyap)
CDC34, UBE2Z (cdc34a)
BAX, CDC7, SEPTIN7 (cdc10)
ABL1, BCR, NCF1C (phosphorylationdriven)
CAND1, CUL1 (helix23)
ACYP1, ACYP2 (acylphosphatase)
ADRB3, NOS3, PRKG1, SMPD1, TRPC6 (oxidecyclic)
BCL2, DNAJA1, HNRNPA1, HNRNPA2B1, PABPC1P2, PABPN1 (oculopharyngeal)
MIR218-1, MIR218-2 (mir2181)
VIPR1, VIPR2 (diamino)
ALCAM, MIR126, MMP13, PTHLH, SETD5 (mir1265p)
ALG6, PMM2 (cdgia)
BDKRB1, BDKRB2 (b1yb2)
MIR125B1, TACSTD2 (mir125b1)
EPAS1, WNT10B (factor2alphadependent)
FABP5, PPARD, PPARG (proliferationactivated)
